# ZNF521 human tf ARCHS4 coexpression

Organism: Homo sapiens
Source: Enrichr library ARCHS4 TFs Coexp
Set type: genes whose expression correlates most with the named gene across public RNA-seq samples
Resource: http://amp.pharm.mssm.edu/archs4

Genes (299):
YPEL1, ZIC1, JAM2, GATA2, NDN, WASF3, SPDYE8, SDK2, SOX1, SANBR, RP11-420K14.2, ELAVL2, SBK1, HMGN3, TSPYL4, BEX3, PHIP, ZFHX4, MARCKSL1, MAP2, BRSK2, KIF1B, TCEAL9, ABI2, H3-3A,
IL17RD, SCHIP1, NREP, RFX3, HNRNPA1, ARK2C, MSI2, TMSB15A, KLHDC8B, SOX2, CPA3, DDAH2, DPYSL5, ZNF43, ZNF714, WDR54, DAAM1, SRP14, MPDZ, PCDHGB6, PREX2, FABP5P3, SLIT2, APLP1, REC8,
ZC2HC1A, MED12L, SUMO2, CACNG7, COL4A5, MYEF2, ZNF223, CACHD1, MAGED2, TSPAN6, GSTA4, NR2F1, CPXM1, TLE4, RNF144A, DCHS1, NPAS3, RNF146, YWHAQ, DYNC2LI1, KLHDC9, ADGRL2, WDR17, AUTS2, MID1,
FEZF1, SNCAIP, TRPM3, COL4A6, ST6GALNAC3, ZNF608, RO60, TUT4, BNIP3P1, SKIDA1, ALDH7A1, UBE2E3, MARCKS, ADAMTS7, DARS1, SRGAP3, WLS, RPL15, CNN3, GALNT16, RSPO1, CBLN1, SCUBE1, CRISPLD1, TTC28,
JAM3, LGI1, ZNF618, PRRT2, KDM5B, TRO, BRD3, RP11-420K14.3, CDH2, PGAP1, DPYSL4, CHD7, ZSCAN18, CDON, PCDH10, RPL18AP7, CEP78, ANGPT1, DRAXIN, MEST, FIGN, HERC2P9, RCN2, PTPRD, EIF3L,
CEP170, C9orf43, RP11-231E6.3, PGAP4, COL5A3, STMN2, EPHA4, BOC, AS3MT, MSRB3, KIAA1549, TIA1, ZIC4, MAGED4, PLEKHG1, WNK3, PSD3, NRXN2, TPBG, DTD1, ABCD4, TSPAN3, MFAP2, TMSB4XP4, TMEM132C,
ZNF532, IFTAP, AGPAT4, C14orf132, NCAM1, LDLRAD3, CCDC90B, TIE1, TUBA1A, MAGED1, TTC3, CLIP3, EPHA3, ZNF529, SVBP, CSRP2, MAP6, KHDRBS2, KLHL23, GUCY1B1, OTX1, MSANTD3-TMEFF1, NIPSNAP1, TMEM98, HDHD2,
PBX3, TENM3, CIBAR1, SP4, GPR137C, RBFOX2, ZNF625, TENM4, ACYP1, RUNDC3B, TCAF1, KIAA1958, MAGED4B, ZIC2, MDK, ADGRL3, VANGL2, CAPN6, NOVA1, ILDR2, ARHGEF9, ZC4H2, SPRY1, ACVR2B, CNTFR,
TREH, MACROH2A2, CTNNA2, COL26A1, CELF4, ZC3H12B, PRDM16, PHF6, BTBD17, TUBB2B, CAMTA1, TSPAN18, PYGO1, SMARCE1, RGMA, COL2A1, ZNF292, PLPPR3, CD34, ZIC3, SPDYE11, LRRC49, TCAIM, WNT2B, NELL2,
SSBP2, PCNX4, CDH8, IFT81, SOX11, SP8, TRIL, CBX5, ING4, WSB1, KLF7P1, GREB1L, GPR173, NYNRIN, HDAC2, STOX2, PNISR, ZNF397, PRTG, SYT11, OTX2, RP3-395C13.1, CCNI, CHRNA7, EML1,
NLGN3, SALL3, CDO1, DCC, SPSB4, FEZ1, DCLK2, CA14, MEIS1, CCDC160, CTNND2, BEX4, PBX1, TCEAL7, GRIK5, RBMX, ZNF423, RIMKLB, CCDC167, MAPK10, TTYH1, SAMD14, ZNF738, ZNF573, POU3F2,
CHRM3, TCF12, PCDHB2, WSCD1, LIX1, TCTN2, CD200, IGDCC3, CDH9, POU3F3, PCDHB13, FAM229B, PLCH1, STMN4, SRP9, ZNF260, ATRX, DACH1, WASF1, STMN1, DLK1, CALN1, ASTN1, TMSB15B
